# Refsum disease

Organism: Homo sapiens
Source: DISEASES (Jensen lab), knowledge channel; confidence from 1 to 5

A lipid metabolic disorder that is characterized by a tetrad of clinical abnormalities: retinitis pigmentosa, peripheral neuropathy, cerebellar ataxia, and accumulation of an unusual branched-chain fatty acid, phytanic acid, in blood and tissues.

Genes annotated directly (2):
- PEX7 (peroxisomal biogenesis factor 7): confidence 5, MedlinePlus
- PHYH (phytanoyl-CoA 2-hydroxylase): confidence 5, MedlinePlus

Identifier: DOID:10582
Synonyms: Adult Refsum Disease; Classic Refsum Disease; Hemeralopia Heredoataxia Polyneuritiformis; Hereditary Motor And Sensory Neuropathy Iv; Hereditary Motor and Sensory Neuropathy Type IV; Heredopathia Atactica Polyneuritiformis
Parent terms: is a motor peripheral neuropathy; is a lipid metabolism disorder; is a Metabolic Brain Diseases, Inborn; is a peroxisomal disease
